mRNA_ETV3_19796622
Homo sapiens, Harmonizome dataset ESCAPE Omics Signatures of Genes and Proteins for Stem Cells

Study: PMID:19796622
Set type: PubMedID
Association: gene-PubMedID associations by PubMedID of publication reporting gene signature
Measurement: association by data aggregation

Positive association (434):
A2M, ABCB11, ABCC12, ABCC3, ABLIM1, ACCSL, ACKR3, ACOT1, ACP3, ADAMTSL1, ADD2, ADGRD1, ADH4, ADIPOQ, AEBP2, AIF1, AIRN, AK8, ALDH1A3, ALOX12P2, ALPG, AMPD3, ANGPTL8, ANKRD33B, ANKRD61,
ANKRD66, AOC3, AP3B2, APLN, APOBEC2, APOF, APOL6, AQP3, ARID5A, ARMC2, ART4, ASGR2, AURKC, BACE2, BHMT2, BNC1, BST1, C1QTNF5, C1QTNF9, C6orf15, C9orf152, CA8, CABP2, CABP4, CALCOCO2,
CAMK1D, CAMK2N1, CASP14, CASZ1, CBFA2T3, CCDC171, CCDC3, CCL2, CCR6, CD2, CD38, CD8A, CDH26, CDK15, CDKL4, CEACAM1, CFAP100, CFAP251, CIDEA, CIMAP2, CITED4, CLDN5, CLEC2L, CLEC4G, CMTM5,
CNTN6, COL13A1, COL9A2, CPNE5, CPVL, CRYGB, CRYGC, CSF3R, CSRNP2, CTSC, CXCL11, CYSRT1, DCLK1, DCST1, DIDO1, DIXDC1, DKK1, DKKL1, DLGAP3, DNAI7, DNAJC6, DNASE1, DPPA3, DRC2, DRD4,
DRP2, E2F2, EBF2, EFNB1, ELF5, ENKUR, EPHA4, EPHB1, EPPIN, ERG, ESAM, ESRRG, ESX1, EYA1, F9, FAM163A, FAM169BP, FAM170B, FAM3D, FAM53B, FAM81A, FASLG, FGFR2, FRMD4A, FSTL5,
G0S2, GABRA2, GABRP, GAD1, GAST, GATA6, GBP5, GCNT3, GFRA3, GIP, GJB4, GJB5, GLIS3, GMNN, GPR171, GPR20, GPR21, GPRC5A, GRHL3, GRIA3, GRID2, GRIP2, GSG1, H2BW2, H3C2,
HAL, HAS3, HERC5, HES3, HESX1, HHIP, HIGD1B, HKDC1, HMCES, HORMAD2, HOXA2, HRC, HS3ST3B1, ICA1L, ICAM2, IFIT1, IGFBP5, IGSF21, IL17F, IL31, INHA, INHBB, IQCF5, IRAK4, ISOC2,
ITIH6, ITLN1, ITPKA, JCAD, KANK4, KCNG4, KCNRG, KDR, KHDC3L, KHSRP, KIAA1755, KIT, KL, KLF2, KLHL24, KLK10, KLK15, KLK3, KLK5, KLK7, KPNA7, KRT20, KRT79, KYNU, LAX1,
LDB2, LGALS2, LIM2, LINGO4, LOC101928761, LONRF2, LPIN1, LRRC15, LRRC34, LRRIQ4, LRTM2, MBL2, MC2R, MCMDC2, MDFIC, MDGA1, MEIS2, MELTF, MEOX1, MEOX2, MFRP, MFSD2B, MGAT5B, MIB2, MOBP,
MOK, MPPED2, MPZ, MRAS, MS4A5, MS4A7, MT4, MUC19, MYBPC1, MYO18B, MYO1A, MYO1G, MYO1H, MYO5C, MYOF, MYOM2, MYRFL, N4BP3, NEBL, NEMP1, NEURL3, NGFR, NHS, NID1, NKX6-3,
NLRC3, NNMT, NOTCH4, NOTUM, NPPB, NPY, NR0B1, NR3C2, NR5A2, NRK, OLIG3, OPN4, OPRM1, OR4D6, OR4M1, OR51I2, OSM, PAPOLB, PARVB, PBX1, PCDH12, PCDH8, PCDHB12, PCK1, PCOLCE,
PDILT, PDLIM4, PDLIM5, PDZK1, PGA5, PGK2, PGM5, PIP5K1A, PKD2L1, PKD2L2, PLA2G12B, PLA2G4E, PLAC1, PLEKHS1, PLPP3, PLPPR5, PLXNA4, PNPLA3, PNPLA5, POF1B, PPBP, PPP1R16B, PPP1R9A, PRDM16, PRMT8,
PRSS35, PTGER2, PTGS2, PTPRB, PTPRZ1, PYGL, PYROXD2, PYY, RAD51AP2, RASGEF1A, RASGRP1, RAX, RCAN2, RDH8, REG1A, RFLNA, RGMA, RGS8, RIMS1, RNF112, ROPN1, SAA2, SAMD4A, SAPCD1, SAXO1,
SCG5, SCGB3A1, SCN3A, SCNN1B, SCRG1, SERPINB1, SGCA, SH3TC1, SHE, SIGLEC5, SIX2, SLC11A1, SLC15A1, SLC15A2, SLC16A5, SLC16A9, SLC1A1, SLC22A20P, SLC25A2, SLC25A53, SLC28A2, SLC29A1, SLC35G2, SLC44A1, SLC51A,
SLC5A1, SLC66A2, SLC6A1, SLC6A13, SLC6A7, SLCO2B1, SMARCD3, SMTNL2, SNAP91, SOX21, SPAG6, SPATS1, SPIC, SPNS3, SPP1, SRGAP3, SRPRA, SRRM4, ST8SIA1, STARD8, STAT4, STK33, STRA8, SYCN, SYNPO,
SYNPO2L, TAC1, TAFA3, TBC1D30, TBX20, TBX22, TBX4, TCIM, TEKT1, TEX13B, TFCP2L1, TFF2, TFF3, TG, TGFBI, THEM5, TIAM2, TKTL2, TMEM106A, TMEM273, TMEM61, TMEM63C, TMLHE, TMPRSS5, TNFAIP6,
TNFRSF13C, TNFRSF17, TNFRSF25, TNNT3, TPBGL, TPH1, TREML4, TRIL, TRIM36, TRIM38, TSHB, TSPAN32, TTLL6, TTLL7, TXLNB, UBA2, ULK1, UOX, UROC1, VASH1, VEGFA, VTCN1, WDR17, XPNPEP2, ZBTB44,
ZC3H12A, ZC3HAV1, ZFP42, ZG16, ZNF546, ZNF583, ZNF711, ZNF750, ZNF780A

Negative association (222):
AADAC, AADAT, ABCD2, ABHD2, ADAMTS19, ADAMTS5, ADGRG2, ADGRG4, ADORA2A, AFF3, ALOX15, ANKRD22, ARSB, ASB9, ATF7IP2, B3GAT2, BCL11B, BMP6, BRIP1, BST2, BTLA, BTNL9, C10orf53, C2orf72, C3orf80,
CACNA1S, CADPS, CALN1, CARD14, CASP12, CASP4, CASR, CCKBR, CD6, CD8B, CDC42BPA, CDH11, CDK5R2, CEP112, CFAP410, CHL1, CHRM3, CLCA3P, CLDN7, CMTM1, CNKSR2, CNTNAP3, COL5A2, COL9A3, CPLX2,
CRCT1, CREB3L3, CRIPTO, CRISPLD1, CTHRC1, CXCL12, CXCL17, CYP2U1, DAAM2, DAB1, DCHS1, DCT, DENND2D, DIO1, DISP2, DLX6, DMRTA1, DNAH6, DTX3L, DUOX2, EN1, EPM2A, EREG, EYA2, FAM50B,
FGD3, FGF8, FLG2, FOXC2, FZD1, GABRA1, GABRA3, GABRA4, GABRA5, GABRR1, GBP3, GNGT1, GPC6, GPM6A, GPR62, GPR84, GRIN2D, GRM5, GRP, HABP2, HAND1, HAPLN4, HAS2-AS1, HDC, HELT,
HLA-G, HMX2, HOXA13, HOXB7, HOXB8, HOXC11, HOXD11, HOXD13, HRG, HS3ST4, HYCC2, IFI44, IGF2BP1, IHH, IL15, INPP4B, IRF1, ISG15, ITGBL1, JPH1, KCNJ11, KCNQ1OT1, KCNS1, KIAA0930, KLHL6,
KRT27, KRTAP4-4, LALBA, LMO2, LRG1, LRP3, LRRC31, MAL2, MAPK12, MAPRE3, METTL24, MLH3, MRGPRE, MROH2B, MYCBP2, MYSM1, NAP1L5, NIM1K, NKX2-4, NKX6-2, NMI, NOBOX, NTRK1, OGN, OPRK1,
OPTN, OR10A5, OR56B1, OVOL1, PARP8, PARP9, PAX6, PCDHGA3, PDGFRL, PIGT, PITX2, PLAAT1, PLCL2, PLPPR4, PMAIP1, POU3F2, PRAP1, PRDM11, PRRG1, PRUNE2, PSMB10, PSMB11, PSMB8, PTCHD4, PTGER4,
PTPN18, RAB19, RAB26, RANBP3L, RASSF5, RASSF6, RGS12, RPL10A, RTN4RL1, RTP4, RXRG, SAMSN1, SDK1, SEMA3C, SEMA5A, SLC16A10, SLF1, SLITRK4, SNED1, SNHG14, SORBS2, SPEG, SPMIP9, SPTA1, SPZ1,
SULT1C2, SYNPR, TAL1, TAP2, TAPBP, TATDN2, TBC1D4, TCF21, TDRD6, TLR5, TMEM100, TMEM54, TNFSF13B, TNNI3K, TRIM14, TRIM15, TRPT1, VAX1, WNT11, WNT5B, ZIC2, ZNF691
